regulation of granulocyte differentiation (GO:0030852)
Mus musculus, miEAA, GO Annotations indirect mature

microRNAs (5):
mmu-miR-653-5p, mmu-miR-466k, mmu-miR-466d-5p, mmu-miR-466i-5p, mmu-miR-466l-5p
